Gene set: actin filament-based transport
Species: Homo sapiens
Database: Harmonizome dataset GO Biological Process Annotations 2025
Link: http://amigo.geneontology.org/amigo/term/GO:0099515
Set type: biological process
Association: gene-biological process associations from curated gene annotations
Measurement: association by literature curation

Genes (7):
- ACTN4 (actinin alpha 4)
- FNBP1L (formin binding protein 1 like)
- MYO19 (myosin XIX)
- MYO5A (myosin VA)
- SUN2 (Sad1 and UNC84 domain containing 2)
- SYNE2 (spectrin repeat containing nuclear envelope protein 2)
- WASL (WASP like actin nucleation promoting factor)
